GO term: 18S rRNA (adenine(1779)-N(6)/adenine(1780)-N(6))-dimethyltransferase activity
Species: Gallus gallus
Database: Gene Ontology annotations
Description: Catalysis of the reaction: 4 S-adenosyl-L-methionine + adenine(1779)/adenine(1780) in 18S rRNA = 4 S-adenosyl-L-homocysteine + N(6)-dimethyladenine(1779)/N(6)-dimethyladenine(1780) in 18S rRNA.
Identifier: GO:0052909
Parent terms: is a rRNA (adenine-N6,N6-)-dimethyltransferase activity
Aspect: molecular function
Evidence codes: IEA electronic annotation

Genes annotated directly (1):
- DIMT1 (DIM1 dimethyladenosine transferase 1 homolog): enables, IEA
